Gene set: Marimastat
Species: Homo sapiens
Database: Harmonizome dataset HMDB Metabolites of Enzymes
Description: A tricarboxylic acid triamide that has formula C15H29N3O5. (Chemical Entities of Biological Interest Ontology, CHEBI_50662)
Link: http://www.hmdb.ca/metabolites/HMDB14924
Set type: metabolite
Association: protein-metabolite associations by manual literature curation
Measurement: association by literature curation

Genes (22):
MMP1, MMP10, MMP11, MMP12, MMP13, MMP14, MMP15, MMP16, MMP17, MMP19, MMP2, MMP20, MMP21, MMP24, MMP25, MMP26, MMP27, MMP28, MMP3, MMP7, MMP8, MMP9
